# neurofilament cytoskeleton organization (GO:0060052)

Organism: Rattus norvegicus
Source: miEAA, GO Annotations indirect mature

microRNAs (1):
rno-miR-1-3p
